# histiocytoid hemangioma

Organism: Homo sapiens
Source: Harmonizome dataset DISEASES Text-mining Gene-Disease Association Evidence Scores
Set type: disease
Association: gene-disease associations from automated text-mining of biomedical literature
Measurement: association by text-mining

Genes (20):
- WWTR1 (WW domain containing transcription regulator 1)
- CAMTA1 (calmodulin binding transcription activator 1)
- F8 (coagulation factor VIII)
- HBA1 (hemoglobin subunit alpha 1)
- HBA2 (hemoglobin subunit alpha 2)
- GLMN (glomulin)
- ZFP36 (ZFP36 zinc finger CCCH-type)
- CD34 (CD34 molecule)
- YAP1 (Yes1 associated transcriptional regulator)
- PTPRC (protein tyrosine phosphatase receptor type C)
- FOSB (FosB proto-oncogene, AP-1 transcription factor subunit)
- FLT4 (fms related receptor tyrosine kinase 4)
- TFE3 (transcription factor binding to IGHM enhancer 3)
- ANXA2 (annexin A2)
- VIM (vimentin)
- LYZ (lysozyme)
- PCNA (proliferating cell nuclear antigen)
- SLC2A1 (solute carrier family 2 member 1)
- IL5 (interleukin 5)
- VEGFA (vascular endothelial growth factor A)
